# negative regulation of neural precursor cell proliferation

Organism: Homo sapiens
Source: Gene Ontology annotations
Aspect: biological process
Evidence codes: IDA direct assay; IEA electronic annotation; IMP mutant phenotype; ISS sequence or structural similarity

Any process that stops, prevents, or reduces the frequency, rate or extent of neural precursor cell proliferation.

Genes annotated directly (7):
- APPL2 (adaptor protein, phosphotyrosine interacting with PH domain and leucine zipper 2): involved in, ISS; IEA
- GATA2 (GATA binding protein 2): acts upstream of or within, IDA PMID:16672344
- KDM2B (lysine demethylase 2B): involved in, ISS; IEA
- PDE9A (phosphodiesterase 9A): involved in, IEA
- SHOC2 (SHOC2 leucine rich repeat scaffold protein): involved in, IEA
- SLC16A2 (solute carrier family 16 member 2): acts upstream of, IMP PMID:19022891
- SPINT1 (serine peptidase inhibitor, Kunitz type 1): involved in, IEA

Further genes annotated to more specific terms (10):
CNTF, CNTFR, GDPD2, MIR137, NF1, PTN, SIRT2, SLC6A4, TGFB1, WNT5A

Identifier: GO:2000178
Parent terms: is a negative regulation of cell population proliferation; is a regulation of neural precursor cell proliferation
Regulates: negatively regulates neural precursor cell proliferation
Child terms with annotated genes: negative regulation of neuroblast proliferation (4); negative regulation of cerebellar granule cell precursor proliferation (1); negative regulation of oligodendrocyte progenitor proliferation (4); negative regulation of cell proliferation in midbrain (1)
